Serum metabolite levels
Homo sapiens, Harmonizome dataset GWAS Catalog SNP-Phenotype Associations

Link: https://www.ebi.ac.uk/gwas/search?query=Serum metabolite levels
Set type: phenotype
Association: gene-phenotype associations by manual GWAS curation
Measurement: genetic association by data aggregation from genome-wide association and other genetic association studies

Genes (10):
- NAT8 (N-acetyltransferase 8 (putative))
- KLKB1 (kallikrein B1)
- ACE (angiotensin I converting enzyme)
- LOC100507053 (uncharacterized LOC100507053)
- SIAE (sialic acid acetylesterase)
- THEM4 (thioesterase superfamily member 4)
- SLC6A13 (solute carrier family 6 member 13)
- CPS1 (carbamoyl-phosphate synthase 1)
- PKD2L1 (polycystin 2 like 1, transient receptor potential cation channel)
- ACSM2B (acyl-CoA synthetase medium chain family member 2B)
